Organism: Homo sapiens
Source: DisGeNET, all sources
Class: Mental or Behavioral Dysfunction

Score 0.1 to 0.3 (164):
ACTB, ACTG1, JAG1, ARVCF, ATP5F1D, ATP7A, BBS1, BLM, CDC6, COL4A1, COMT, COX7B, DAG1, DCC, DMD, DVL1, DVL3, DYRK1A, FKTN, FLT4, AFF2, MTOR, FZD2, GABRG2, GHR,
GLUD1, GP1BB, GRIA3, GRIN2A, HAL, HCCS, HINT1, IFNG, SNHG14, IRF6, KCNA1, KIF11, SMAD4, MRE11, MSX1, MYCN, MYO5A, NDN, NF1, SIX6, ORC1, ORC4, PDE4D, PIGH, PRKAR1A,
MAP2K2, PRNP, PTPN11, NECTIN1, ALDH18A1, RAD51, RPS6KA3, RREB1, SC5D, SLC2A1, SMARCA2, SMPD1, SNRPN, SOX2, SPG7, SRP54, SYN1, TBX1, TCF4, TERC, TERT, TRIO, TSC1, TSC2, HIRA,
UFD1, VEGFC, WAS, WIPF1, WNT5A, MKRN3, HMGA2, DGCR6, ESS2, CDC45, LTBP4, TP63, HERC2, LARGE1, NTN1, SEC24C, TMEM94, PTDSS1, DGCR2, FARSB, MKRN3-AS1, DNAL4, SLC25A15, RXYLT1, MICU1,
TUBB4A, POMT1, B4GAT1, CHSY1, SPART, ZFYVE26, KAT6B, LEMD3, ORC6, NPAP1, AUTS2, TCTN3, KIFBP, TINF2, COQ2, SRPX2, RBMX, POMT2, GMNN, SBDS, MBTPS2, INPP5K, DGCR8, NDUFB11, MAGEL2,
PHIP, YY1AP1, POMGNT1, HDAC8, TWNK, GJC2, PIEZO2, NSD1, SIL1, CCDC28B, FKRP, GNPTAB, EFL1, EHMT1, SPG11, SLC2A10, CDT1, LAS1L, POMK, POMGNT2, UBE3B, FOXP2, PRRT2, DIS3L2, DNAJC21,
AMER1, PWAR1, B3GALNT2, CKAP2L, SPRED1, RNF168, ARX, JMJD1C, SNORD115-1, TUBB2B, CRPPA, PWRN1, SNORD116-1, RNU4ATAC

Score below 0.1, mostly text-mined (1):
GJB2

Disease: Specific learning disability
UMLS: C4025790
